KYSE-510
Homo sapiens, Enrichr library DepMap WG CRISPR Screens Broad CellLines 2019

Set type: genes whose CRISPR knockout reduces the fitness of a cancer cell line
Resource: https://depmap.org/

Genes (239):
AARD, ABCB10, AKIRIN1, AMBRA1, ANKRD11, APLP1, ARHGEF7, ATP5F1A, ATP5MG, ATP5PB, ATP6V0D1, ATP6V0E1, B4GALT3, BCAN, BCL2L2, BET1, C16orf86, C8orf33, CAB39, CAMLG, CCDC106, CEACAM6, CEBPA, CEBPB, CEP55,
CEP68, CEPT1, CHRND, CIT, CIZ1, CLK2, COG6, CR1L, CRX, CTAGE9, CTBP2, DACT3, DCDC2, DDA1, DDX39B, DET1, DMKN, DPF1, DPF2, DPH2, DPPA3, EAPP, EGLN2, ELP4, EML2-AS1,
ENSA, ERBB2, FBXO28, FBXW11, FFAR2, FIS1, FLT3LG, FOSB, FUT2, GABPB2, GJD4, GNPNAT1, GPHRA, GTF2H2, H2AC14, H2AC18, H2AC7, H2BC10, H2BC15, H2BC21, H2BC3, H4C12, HAPLN2, HCRTR1, IFNLR1,
IGFLR1, IHO1, ILK, IPO5, KCNJ4, KIF18B, KIR2DL1, KLF7, KLHDC8A, KMT2B, KPNA6, KRTAP15-1, KRTAP5-1, KRTAP5-3, KRTAP5-9, KRTDAP, LAIR1, LAIR2, LCE1E, LCN10, LCN6, LGALS14, LILRA4, LIMS1, LIN54,
LRWD1, LSM10, LST1, LTAP1, LTB4R2, MAG, MAP1LC3B, MARCHF5, MEX3A, MGAT1, MIMS1, MINDY1, MINDY2, MOK, MSRB1, MYB, MZF1, NDUFS3, NOCT, NTF4, NTN5, ODAD1, OGFR, OR2A1, OR4N2,
OVCA2, OXA1L, PAK2, PARVA, PCMTD1, PDCD6IP, PHETA2, PIGH, PIK3CA, PIP5K1A, POLR1G, POTEI, PPME1, PPP1R3E, PRAMEF12, PRAMEF5, PRODH2, PRR22, PRSS50, PRX, PSAT1, PSG6, PSG8, PSMD9, PTDSS1,
PTMA, PTTG1, PXN, RAB26, RAB4A, RAB7A, RAC3, RAPGEF1, RARG, RARRES2, RBIS, RBM18, RBSN, RFFL, RNF139, RPUSD3, RTN2, RXRA, S100A11, SAMD4B, SDHAF1, SET, SGPP1, SIPA1L3, SLBP,
SLC16A5, SLC1A5, SLC3A2, SMAGP, SMARCA4, SMG8, SNRPA, SPHK2, SPNS1, SPTSSA, SRD5A3, ST6GALNAC4, STRA13, STUB1, STX4, STXBP3, SULT2B1, SYNPO2L, TAF3, TAF6L, TDP2, TEAD3, TEPSIN, TFAP2D, THAP3,
TM7SF2, TMEM127, TMEM143, TMEM165, TMEM41B, TMEM59L, TMEM82, TNPO1, TRIM49C, TRNP1, TSC2, TSC22D2, TSSK4, U2AF1L4, UBE2J2, UBE2K, UPF3A, UPK1A, USP17L5, VPS45, VTI1B, WASHC3, WASHC5, WBP1L, WDR62,
WDR88, WDTC1, WSB2, XRCC1, YAP1, ZFAND5, ZNF133, ZNF155, ZNF335, ZNF728, ZNF793, ZNF835, ZNHIT1, ZSCAN30
